# congenital disorder of glycosylation Ib

Organism: Mus musculus
Source: Alliance of Genome Resources disease annotations
Evidence codes: IEA electronic annotation

A congenital disorder of glycosylation I that is characterized by protein-losing enteropathy, cyclic vomiting, profound hypoglycemia, failure to thrive, liver fibrosis, protein-losing enteropathy with hypoalbuminaemia, life-threatening intestinal bleeding of diffuse origin, protein C and S deficiency, low anti-thrombine III levels and has material basis in compound heterozygous mutation in the gene encoding mannosephosphate isomerase on chromosome 15q24.

Associated genes (1):
- Mpi (mannose phosphate isomerase): implicated via orthology, IEA based on MPI (Hsa)

Identifier: DOID:0080554
Synonyms: carbohydrate-deficient glycoprotein syndrome type 1B; CDG1B; CDG, GASTROINTESTINAL TYPE; CDG Ib; CDGIb; congenital disorder of glycosylation 1b
Parent terms: is a congenital disorder of glycosylation type I; is a autosomal recessive disease
